GO term: negative regulation of Golgi to plasma membrane protein transport
Species: Candida albicans SC5314
Database: Gene Ontology annotations
Description: Any process that stops, prevents, or reduces the frequency, rate or extent of the transport of proteins from the Golgi to the plasma membrane.
Identifier: GO:0042997
Synonyms: down regulation of Golgi to plasma membrane protein transport; down-regulation of Golgi to plasma membrane protein transport; downregulation of Golgi to plasma membrane protein transport
Parent terms: is a regulation of Golgi to plasma membrane protein transport; is a negative regulation of protein transport; is a negative regulation of protein localization to plasma membrane
Regulates: negatively regulates Golgi to plasma membrane protein transport
Aspect: biological process
Evidence codes: IEA electronic annotation

Genes annotated directly (1):
- RSP5 (NEDD4 family E3 ubiquitin-protein ligase): acts upstream of or within, IEA
